# ELF2

Organism: Homo sapiens
Source: Harmonizome dataset JASPAR Predicted Human Transcription Factor Targets 2025
Set type: transcription factor
Association: target gene-transcription factor associations predicted using known transcription factor binding site motifs
Measurement: association by computational motif search

E74-like factor 2 (ets domain transcription factor).  (NCBI Entrez Gene Database, 1998)

Genes (2500):
H4C15 SLC39A13-AS1 R3HDM4 H3C7 ZNF101 ISY1-RAB43 CT45A8 SND1 SMIM26 TOMM6 PPAN-P2RY11 DPM1 MOCS3 ATP2B4 SPATA17 HSD17B14 SOWAHC SEPTIN10 FRS3 GZF1 CNBD2 TXN2 BIN3 DCTN5 PALB2
KLHL34 ATAT1 UTP3 TRAPPC14 SLC48A1 NDUFA2 CUTA H2BC4 SNRPA MINDY3 SPATA2 DDOST VAMP7 ZNF384 SOCS4 RTF2 MPZL3 CHCHD2 MAGOHB XRCC4 ZNF557 MBD3L3 SMUG1 LINC02762 CD2BP2
PDPK1 ZFP3 TMEM69 STK36 RNF25 ISG20L2 VIPAS39 AZIN2 STEAP4 GCC2 KCNG4 REPS1 PUS7L ELOF1 RPS20 FKBP1A GCA SNX14 GEMIN8 ZFP91 MAGEL2 MMP28 AURKAIP1 USF1 KRTAP4-3
APRT POLR1B NLRP3 BNIP2 ARL15 ZC3H4 OPN4 PCSK5 RASEF CT45A10 CT45A7 DRAM2 ZNF562 RORA UBP1 STBD1 FAM174C TMEM203 GTF2IRD2B LGALS12 RTL8A ARPIN-AP3S2 COX10 ARPC4-TTLL3 CFAP298
CFAP298-TCP10L ZNF646 ZNF668 HSPBP1 TMEM167A OXLD1 CCDC137 TTF1 SPNS1 RPL29 DMAP1 SFT2D1 ANKRD37 ZNF564 FYRD1 MED12 NIFK TPD52L2 SLC25A32 SDF2 MRPS34 HSPB8 DDX27 DYNLRB2 GTF2H2
NOL10 PGGT1B GPBP1L1 VPS52 RPS18 ZDHHC7 YDJC MORN1 AUP1 PROC COQ10B DHX38 MRPL13 UNC45A GOLGA3 LEMD2 E2F4 PRR14 STPG2 CACNG6 PCED1A VPS72 GTPBP4 CCNYL1 ZC2HC1C
FBXO21 SERPINA2 TAF2 SNX7 TRIM4 YTHDC2 ENO3 RSL24D1 CTBP1 CDC27 PAPSS1 NOL4L TRIP10 TIMM23 IMPA1 DCAF4L2 PRAME POTEB3 ZRANB2 ZNF284 GAPVD1 EOLA2 CST11 LPXN POLM
TMEM258 FEN1 FADS2 MRPL40 RAPGEF5 WASHC3 PSMD13 SIRT3 DLEC1 GPR31 ZNF57 ZSCAN12 DPEP2 ZNF232 GPR63 CCDC97 OCEL1 PDE4C ARHGAP9 SNRPB MYBL1 HIGD2A NOP16 IPPK ZFAND4
UTP18 CDK13 AMIGO2 SPPL2A U2AF1 NUDT19 NAGPA SLC35F6 CENPA MARK2 CHAD CA13 RBIS POLR1A PMEPA1 SENP1 SNRPD2 MFSD6L POLR3D HDDC2 NBPF10 HEATR1 PDCD2 PLD3 MRPL33
EIF2S2 VTI1A MID1IP1 PPP1R35 LGALS7B BBIP1 SH3BGRL LRP10 RMP64 ZNF337 SMIM44 KBTBD8 IL17RA GOLGA2 MARCHF11 SALL3 IL17C PLK4 TIMM23B TBC1D15 ARPC3 PCDHA4 NCOA7 PITRM1 POTEF
DNAJC9 FOSL1 GPR152 MIF4GD OR10S1 SAMD5 RFX6 PLSCR4 TFPI BCL7B PUDP ZNF684 SIRT5 CSE1L MOCOS TSNARE1 CDH15 OR10G6 PLAA MAPRE2 GNPDA1 FA2H UQCC4 CDC25B NDST2
HACL2 HADHA PRKD2 SUCLG2 PIGM NECTIN4 FBXL17 SLC25A35 CFAP73 RIC3 CORIN IL37 TMEM177 KCTD12 NDOR1 TRIM3 DNM1L CCDC86 C1RL ING1 SLTM ZMAT3 KRTAP26-1 SMIM29 HDAC11
TTC21A LENG9 EPHA6 PARP8 FUT6 FOXL2NB EGFL7 SLC12A8 APBB2 MSH3 RIMBP3B NT5C1A ADSL KANSL2 XPNPEP1 RTP3 AKAP17A FAM32A EAF1 TRMT112 PRDX5 PARS2 WDR1 ZNF528 MDH2
UGGT1 TADA3 PIK3C3 DTD1 HARS1 DMTF1 FMR1NB ERBB2 PPIL3 TAF1A ZNF808 ZNF581 ZNF580 SNRPA1 FTHL17 UQCRQ SLC26A11 MPLKIP VTA1 MINDY4 FKBP2 TM9SF3 MON2 PTGR3 SYF2
PHB2 EMG1 PRKAB1 ZNF669 PEX2 MTRF1L SF3A3 SDR39U1 PIGF RNF103-CHMP3 GTF2F1 MAPKAP1 EMC7 PGBD4 KCNMB3 AP3S1 ATG12 OSBPL6 RBP1 OTUD5 NUDT1 MRM2 TMEM161B EIF4ENIF1 ZBED8L
MRPL30 H2BC12 HIKESHI SLIT3 LMNB2 EIF1AD NTAQ1 EXOSC4 ABHD17A SLC24A1 INTS14 HMCES TIAL1 JMJD8 ATP13A4 SLC37A3 TARS1 ST6GALNAC4 NXT2 HOMER2 RAMAC BBLN HTRA2 EGR1 PTER
SMR3A TRAPPC10 ARHGEF3 PTPN12 SLC1A4 ARMC12 MMP12 PPP4C MRPL54 UBL4A MYO9B HAUS8 ZNF688 HNRNPD GATD3 SENP7 PRRG2 PSMC6 XKR7 DDX56 POLDIP3 KHNYN GAS2 FANCF NR4A2
TRAF7 NUP62CL DNAAF6 POC1B-GALNT4 ZNF136 METTL17 EIF3D COPG1 GPR146 PRP4K HEATR5B PEF1 STK4 ZNF208 FAM24B DEDD SMIM33 TBP DHPS HAPLN2 TXNDC11 HCAR2 NCK2 VPS4B LIAT1
YJU2 ADAT1 ESRP2 AGA-DT TMF1 ZNF195 ZDHHC6 YARS2 FAM163A DPM3 ULK4 COX17 METTL13 NR3C2 NDUFV2 TMED3 MAN2C1 DDHD1 SRPRA ZNF593 SLC25A21 SUPT6H FMO4 MCM5 SNX9
NXT1 ZNF202 COPS3 LIPT2-AS1 DRC2 ACAA1 CYB561A3 CTSZ MBTD1 XPO6 WDR24 CNRIP1 TIMCC ZNF749 MTMR14 TMEM230 IARS2 PLIN3 PXMP2 GPR108 DAXX GTF3C3 UHRF2 XRN2 CSNK1G1
FBRSL1 NBPF20 NBPF15 BORA TDRKH FAM174B YWHAZ PAIP2 PNMA5 GAL3ST1 KRT7 SNF8 TAX1BP1 MRPL38 PLIN4 PNPLA7 IDH3B PRPF3 PLD4 LUC7L2 OR10G2 AVPR1A AGER P3H1 MAEA
MRPS33 ZNF511 NQO1 ZNF251 ALKAL1 SVEP1 YIPF3 VHLL RUSC2 ZNF391 RPH3AL RAD9A UBR7 GON7 VPS25 GATAD1 CARD16 TPT1 NICOL1 CYB5A ZNF627 TIGD4 ITPKB ACSS2 ZNF514
GNG11 SEMA4A NUDT18 TEX10 ADIPOR1 GPATCH11 OGFOD1 SON FGF20 ZFP37 AK1 TUG1 MORC2 SLC9A3 QSER1 JPH3 SMIM15 NCOR2 SH3BP5L NEURL1 PANX1 GPX1 FUT7 FANCI CCDC18
MTERF4 RAB43 RAX H3C13 UQCC5 PRR35 AP1G1 METTL25B GDPGP1 CRYGB SGO1 GRID2 NICN1 MRPL17 USP3 NUP98 PGAP2 SLCO1B1 OLFML2A RB1 P4HA1 CLPP ZKSCAN2 DCPH1 COG7
MYH7B PRNP SNAPC5 CCNO TP53RK ZNF676 MED14 SALL1 PDCD11 ATP5MK PPP1R12C ZNF883 SINHCAF TCEANC RBM17 ARL9 SLC9A8 AVL9 POP5 TMEM11 YIPF1 CDK16 MB21D2 CAMKMT SCGB1A1
EIF4A1 UBB WDR55 PRR20E IRF6 MPZ NGDN TLCD2 GSTZ1 POMT2 NCKAP5L VEGFC GUCA2A STX1A NT5C ZGRF1 TMEM175 MIER1 DNAI4 RANBP3 PDIA4 SKAP1 NATD1 CDK5 PCDHGA4
PANK3 CC2D1A USP4 BRME1 KRT2 MANEAL CLNS1A TRIM21 GLRA3 XPO5 NOP53 FAAP100 ZNF213 NAA60 TM6SF1 SETX NMI IRAK4 NPAS3 NDUFAB1 ACOT13 TDP2 CPEB1 TYROBP SCUBE2
VSTM4 ZCCHC2 COPS7A RPS12 TMED9 IFT54 OSTC TCEAL6 ZHX2 SRD5A1 NSUN2 ANGPTL8 ZSCAN25 CCDC169-SOHLH2 FIBCD1 ODAD1 WT1 ZNF383 SPIDR SOCS3 H2BC13 CHI3L2 GRIK5 H2AC11 C2CD2L
ALG1 NDUFB7 TRIR TMED7-TICAM2 MMP25 RPS17 FBXO36 PDPR POLR3K ARHGEF12 ADAM29 AP1G2 LTBP3 RHPN1 MLXIPL ATG5 PTK6 MVP BOLA2B ZNF747 GPATCH2 CNOT2 EIF4A2 GPR132 PDCD7
MAP3K13 MAGEA6 HARBI1 MYCBP CEP70 PDE1C RHBDF2 CALHM3 RUMY4 ZEB1 INTS4 DRGX ZDHHC9 PROKR2 TOX4 CORO1B FKBPL INPP5E LAMP2 SF3B1 ADO DMRT1 SCO2 CD46 LYNX1-SLURP2
UTP14A TVP23C-CDRT4 DHRS4 OR1F1 CARD19 TNNI3 DNAJC28 LRR1 TBC1D22A MORN3 PEDS1 PCDHA6 ASMT NACC2 SNAI3 MCAT IL9R SPATA22 SLC38A1 SLC31A2 PREB CRY2 UBOX5 PGM2L1 LDLR
AHSA1 PLEK2 ANKRD44 FBXO32 PAPOLB INSIG2 HAUS1 ATP5F1A SIRT6 ANKRD24 KIR3DL3 EEF1AKMT4-ECE2 EEF1AKMT4 RPRD1A CENPF RTL8B MICB SRRM5 RO60 LILRA6 DAND5 POLK IFT70A SHMT1 SLC35E1
DLGAP1 TNFRSF10A IRF7 GOLT1B RECQL C2CD4A HIPK1 KRT5 ZFP36L2 ST6GAL2 GDNF EEF2 ZNF260 LRAT GLYAT ASPHD2 MLKL NOL4 LHFPL6 ZNF597 CENPB SP9 WEE1 SF3B5 TTC8
IRS4 SLC39A8 FYCO1 OR13C3 TRAPPC6B PLA2G4C SLC28A3 TRIP4 PCLAF CNKSR1 KCNA3 DNAJB12 SLX4IP NSMCE2 WASHC5 ANG PEMT CABP4 SPMAP1 VIPR2 TCAIM BLM STX4 CDH12 C1QTNF12
ZNF212 TMEM109 CKS2 LENEP HPS5 VCPIP1 ELP2 SLC39A6 PLAU MOGAT3 TMEM107 DNAH17 PRELID2 BAG4 LSM1 DUS2 ZNF121 NAIP COX7A1 B4GALT4 CLN5 SCD5 ASTN1 EPHA1 CHST3
FAM90A10 FAM90A19 UQCR10 ZMAT5 SLC6A4 VSIG10L GNAT2 TGM1 QDPR TSPO2 SBDS RIMKLA SERPINE1 DORIP1 CFAP47 ARF4 CD36 ZFP69 ASAP1 CSF3R GEMIN7 MCUR1 OR2AE1 DCP2 MDFI
KRTAP16-1 CEBPA AQP12B DCLRE1B POTEG URB1 DHFR TLE4 NSUN7 SLC25A17 FOXL2 SYS1 NAT8 PTPN3 PALM2AKAP2 ATP6V0D1 TIMM17A NRAS LIN7C KRT32 PEPD RPS29 ARHGEF1 RBFOX2 BANF1
SUN2 DNAL4 ZNF763 MRGPRX3 GRPEL1 RPL15 GART GNRH2 ROBO3 GPATCH8 PGM2 CCNQ TELO2 ZNF622 DBNDD2 ASB7 DCC BBS1 PSMB8 LCMT2 SACK1C SH2D1A KIAA0040 PRICKLE1 LACC1
CALML5 ORC5 CCDC14 SCML2 ICAM3 BUB1B-PAK6 ZNF140 DPYSL5 TSC22D2 CHCHD7 CXXC1 LINS1 RSAD2 KRT8 HLA-G LY75-CD302 GEMIN4 LOXL3 MECP2 UMAD1 GTF2A2 GRPEL2 DPP9 APPL2 TAF1L
COX5B TMEM186 SEC24C DHFR2 DDX53 KNOP1 COG3 FBP1 STYXL1 RAD23A GDF9 ZNF596 MEIS2 PDAP1 KTI12 THAP10 COA6 MTG2 ZNF460 ZNF787 CDCA5 ZFPL1 SRBD1 ARIH2 CTU1
SAP30BP STXBP2 SLFN12 GATAD2A NBPF12 CARS1 TRIM61 DCAF12 TNPO3 PCNX3 TP53 COX14 TWF1 SCRN3 CIRSR ZNF180 ZNHIT1 BORCS6 ZNF334 TACC3 ZNF227 RIOK3 PRSS56 ZNF414 RASSF10
RNF6 SLC34A1 MORC3 PADI3 ZNF610 ZNF534 RBM28 ANKRD42 KCNA10 PRR3 TCOF1 ZNF91 BLZF1 RAB39B MRM1 CHERP KRTAP5-11 JKAMP L3HYPDH H1-6 SLC25A1 ATP5PD MTG1 CSNK2A2 ANXA4
BORCS5 CFAP276 PPIL2 MASTL CPT1B TMEM192 ALKBH1 SLIRP RAB3GAP2 RPS14 MRPL20 CYB5R4 TMEM40 CPT2 HCAR3 ZNF579 RABL2A OSGEPL1 ELOVL6 ALKBH3 MUL1 PCYT1A ZNF845 SPI1 TMEM234
EYA3 ZNF480 SUPT7L MISP3 ITGAV C2CD4B PSMD7 LIAS RPL9 SF3A2 PHF21B NCBP1 MED18 MRPL53 ZDHHC14 PPP4R4 ANKS3 DNAAF8 NMBR ACLY ODAD4 REXO1 ACOT8 PRKAG2 FLOT2
MRGPRG PKMYT1 PPP1R15B FAM90A26 KLRG1 CDC45 UFD1 OGFOD2 URM1 GTF3C2 ZNF525 TXNL4B SNRNP27 RBM8A TRIM35 PTK2B PARK7 HCCS ANKRD49 MRE11 MKRN3 KIAA0825 FKBP15 SLC31A1 UBE2Z
AIRE VRTN ABCD4 PCDHGB2 EIF2B2 LSG1 RBM12 CPNE1 ZNF169 NIF3L1 GOSR2 PSME2 CAPZA1 LEPROT VPS16 CKS1B CCZ1B SEPTIN8 NR0B1 KLHL18 KIF9 NAPSA NDUFA1 RNF113A NSUN6
ARL5B FAM237A CCDC122 CFAP61 PSMG3 DGKA POLRMT OMA1 DNAAF3 ALG6 DCUN1D5 CSNK1G2 PLEKHG7 UBAC2 LAMTOR4 TOPBP1 ADORA3 NKAIN4 SMG5 ATF6B INTS6 RBL1 FBXO44 TBK1 CNOT10
ITGB1BP1 CPSF3 TEX22 RPL13A NOP2 FAM120C DHCR24 CYREN ZNF124 ANKH PLK2 FAM8A1 SAXO1 RRAGA ZNF324 OBI1 PSEN1 ZDHHC4 PEX12 SMCR8 FOXN2 DAZAP2 HEXA WDHD1 ICE2
POLG2 INTS10 NFX1 EIF2AK4 ELAPOR1 LDAH RFC4 TMEM38A GIMAP6 TRIO DDX55 MRPL24 SNRPD3 GUCD1 FOXH1 PPP1R16A MYADML2 NOS1AP CORO7-PAM16 DNAJA3 SMIM7 ZNF641 PARP1 TMSB4Y GTF2E1
TMEM222 PAK1IP1 GTF3C5 GSR LRRC61 DCTN3 PPIP5K2 GIN1 A1BG SPTLC2 POLL HMGN4 USP38 C1QTNF5 DEPDC1B ADPRS FBXO3 RPL30 DTNBP1 ZNF436 PLXNB1 YTHDC1 PNPT1 KRABD4 DHX34
RAB5IF ATAD2 SLC33A1 ZNF675 CEP76 NLRP7 PARPBP NUP37 CSTPP1 ZBTB6 ANAPC16 TAF1C DNTTIP2 POLE OR1D5 NOL6 SUPT5H RPS16 ANXA11 PARP11 HOXC12 SNRPG ZNF629 METTL14 DACH2
MSANTD4 OST4 KRABD2 HNF1B IMMT TTR KCNAB2 ATXN2 RNF115 RPL41 MFAP1 MOGAT2 KDM4D CWC15 SLC20A2 CLCN6 MTHFR RCC1L STX5 NOC3L ZNF99 SLC25A38 SEMA3A IST1 HMBOX1
INTS9 NUP107 RBBP7 CTDP1 USP8 MZT1 MUS81 TTC33 CIMAP1D LRRTM1 SH2D2A LONRF1 TRA2A ZNF775 FAM187B FXYD3 ZNF880 GTPBP8 EXTL2 SLC30A7 DCDC2 NAAA CCDC171 REC114 HPDL
TOGARAM1 RPL8 RIC8A BET1L ATP6V1H DDX49 LRIG3 SCO1 PRKAB2 NUDT21 HDHD2 TUT7 RBMY1D ZNF226 ETV6 TNFRSF11B NAV1 STIM2 ISOC2 QSOX2 VPS33A PCP4L1 USP9X IMPDH1 VWA7
TNS1-AS1 FOXRED1 SDR16C5 COQ8A NTAN1 ZNF512 SERPINA9 TMEM35B IFT70B NDUFA9 AKAP3 REXO4 RPUSD1 PALS2 ZZEF1 TASP1 CEP55 COQ4 TRUB2 DBT ZNF79 RABEPK SRGAP2B NUDCD1 ENY2
TRMT6 GHRL STK10 PSMB7 HNRNPF ELFN2 SPTLC1 GHITM GCFC2 GALE ZNF852 FBXO33 RPP21 JAK3 HNMT TSTD1 CHST1 TTC13 CYP4F11 SNX25 PMPCA ENTR1 SIGLEC12 DNAAF4 VSX1
FBF1 PLEKHA1 CLTB ENOX2 YWHAB FBXL15 DZIP3 CIP2A LYPLA2 LOXL1 ZNF518A CSRP1 OCIAD2 RNF123 SOX8 LMF1 ABHD11 FAM228B SF3B6 THYN1 ACAD8 SUMO2 BSCL2 HELQ MRPS18C
NUP35 VCPKMT CTDSPL2 HERC4 ZDHHC23 SCAMP5 KCNA7 PDE10A HIRIP3 TUBB4B SEC22B SEPTIN7 NFIB SKIL TAF7 RNF31 FAM76A PCYT2 NRL CLDN8 LBX2 NEK7 ECHDC1 RXFP1 ETFB
TNRC6B ABHD18 CD207 EIPR1 RABL3 ZNF860 YEATS4 ZC3H18 AKNAD1 SLC44A1 RLF ZNF235 DCAF1 CHAC1 DCAF10 SDR42E2 RNF225 ACP2 GJA3 STRC ANGEL2 ERCC5 GXYLT1 KATNB1 MPHOSPH9
BUD13 TRPM7 ZNF2 SAXO6 CSPP1 LONP2 CAMTA1 SBNO2 CDC20 U2SURP ZNF41 LTO1 SUPT20HL2 SNX33 MEF2D PIK3CG LAP3 PLEKHA2 ZNF527 OR1E1 ELAC2 LAPTM4B OR4N2 TLR8 TRMT10A
RAB34 CCT2 OR5V1 ABHD8 TSG101 SMOX ZBTB26 CHCHD3 G2E3 CNOT12 ADAM21 COX16 SYNJ2BP SYNJ2BP-COX16 USP30 GLE1 ABAT MED26 SERINC3 TGFBR1 PLBD1 SLC16A9 RPS3A RBM19 HS1BP3
DYNLT1 CHST10 PREPL NHLRC1 DHDDS ANAPC5 RNF34 NDUFB1 ADAD1 RPL36A-HNRNPH2 BTK RPL36A PAQR9 FCGR2A ISL2 ZBTB46 POLR2D PRDM14 MYH11 MCC POPDC2 RNPS1 SLC13A2 THOC2 OTUD1
COL5A1 SLC29A1 SLC25A22 SCIN CEACAM20 KRTCAP2 TIPE2 TNFAIP8L2-SCNM1 STAC ARHGAP31 NHLRC3 SHCBP1 KCNK6 ZC3H8 USH1C KRTAP1-3 RPS6 EPB41L2 PIGB MSANTD5 ERLEC1 TYW3 ATP6V1B1 NUP43 TMEM253
COMTD1 DEPDC4 NEK11 RPE PRSS55 ZNF778 IGFBP4 ACIN1 NKX6-1 IL10 ABCD1 REPIN1 HMG20B KCNIP2 CARD10 TAF15 MEP1B RGS14 SLC71A1 HOXA9 ZNF345 ENTREP1 NEDD9 ZNF43 PLA2G7
TMC8 TUBGCP6 GBA3 CIB2 IDH3A CLN3 PLK5 CD248 MEF2B BORCS8 BORCS8-MEF2B PALM3 KRT15 TTC23 MFSD6 RASSF2 TSPAN18 NUDT4 ZFTRAF1 QPCTL NPY2R ESM1 ERN2 LEO1 WDR90
ACTMAP MTR FLNB ACVR1 ZFAND3 MKRN1 GPR174 ADCK1 MEMO1 PRSS50 RANBP9 PRR32 CCDC32 TEX261 DKC1 IFIH1 NEURL2 CARD6 LHX8 PIP4K2B ATP9B PYCR3 CCDC92B YIF1B TNFRSF18
ACTG2 MYC IL2RA ATP6V1B2 GABPB1 GOT1L1 TYRO3 HSBP1L1 CEPT1 SIN3A MS4A7 MS4A14 ASCL1 POLGARF SCN1B PAM16 AZGP1 TSPAN9 FGL2 FANCD2OS RBM42 CGN UBE2T PSPN ALG8
ABCA5 PHKA2 FRAT2 RSKR ACTN1 BRD9 TRIP13 ZP2 HMGA1 ZNRD2 DGKQ IDUA CCL5 ELSPBP1 RABIF ERICH3 SPEM3 KCTD15 CCPG1 PIERCE2 CYGB ERICH2 FOXRED2 DIS3 MAPK8IP3
ANAPC2 SSNA1 COA4 ENTPD2 CCDC169 POC1B TREML2 FOXC1 BTG3 KRR1 EIF3A TYW5 KRT6C BICDL1 CCNE1 ZNF324B HMGXB3 AIF1 PLXNA1 SLC30A5 TRIM6-TRIM34 SH3BGRL3 ZNF718 CCT6B LYPD4
DMRTC2 SLC22A3 ZNF83 DTD2 ADAMTS1 DFFB SLC1A3 PCMTD1 MFF ERVV-1 TOP1 MS4A8 AP3M1 DDTL TSPAN19 LRRIQ1 TMEM116 ITFG2 NOP58 RHPN2 ANKRD18A TRAM1L1 SATB1 TMEM185A P2RY14
RBM25 RPS15A FBXL7 CNPY2 CLCN2 AKR1B15 DSCAML1 CCR5AS NLRP2B LRRN1 PCBD1 ZNF14 ACBD3 VMA22 UBASH3B SPATA31F1 SIM2 NUP58 PURB RHEX DET1 OR6T1 DBNL ASB12 TPM4
SULT1A1 GSPT2 NAXD PUM2 SERPINB1 NLRP4 BECN1 ZNF672 PIK3R1 AKTIP ACTRT2 MRGPRF RDH10 EDNRB LSM14B RAB5A EPHA2 MINDY4B SLC35F5 CSTF2 KRT85 SLC35A2 RPL37A AAMP PDE6A
SIGLEC14 SIGLEC5 MGAT5B TCIRG1 CES2 CIAO2B CBY3 ELAC1 OLFML2B NEDD1 RFPL4B BLOC1S4 GCC1 ADAMTS4 VCP ETS2 ACSM5 NPIPA8 TMEM80 C1QA SURF1 SURF2 PPM1N RIPOR3 PUS10
NUP50 NIPAL4 FZD7 SYNPO2 MYBBP1A HNRNPL RALGAPB PPA1 RSPH1 WBP1L OR5B2 KCNH8 SYN3 STAT2 CDH11 UBE2D2 RPL11 IDNK NPTX1 TTC7A ZNF783 DAO FRYL MDK CLDN15
KIR2DL3 DUSP14 SEPSECS PI4K2B CEP104 THNSL2 NANOS3 TSHZ3 FAM110A GOLGA6L10 GARRE1 KANSL1L JAK1 TRIM43B DGUOK DSN1 LPL HEXIM1 RNF148 EHD1 ETFA PDSS2 PON3 ZNF768 CDC42EP2
CDKN2AIP UPK3B ARHGEF10 ZNF354A BCAS4 MYOZ1 TSPAN4 TMSB15B KXD1 NHERF1 EPB41L1 ABHD15 PPARG TLL2 FASTKD4 SFI1 UBR4 MCMBP SEC23IP COPS2 DOCK10 PREX1 SPMIP1 MAU2 SYPL1
JMJD4 CCT8 MADCAM1 NUMB DERL3 RBM22 LTB4R CIDEB GAK DCHS2 CD72 COL26A1 DEK ARHGAP11B ARHGAP11A-SCG5 ACER1 MTERF3 TIMM29 PTX4 CCDC90B TRIM49D2 CGGBP1 PTK2 APCDD1L TLCD4
TLCD4-RWDD3 TPGS1 SIGLEC11 SNRNP25 RBM48 SEC14L6 PLCD1 OLFM2 ILKAP YPEL5 USP17L10 B4GALT5 BLOC1S5 BLTP2 NANOS1 SLC17A4 ADAMTS12 VDAC2 EPB41 KLC3 OAS3 PDGFA TNFSF4 TMEM41A TARP
USP17L21 USP17L19 LIN37 USP17L17 USP17L12 USP17L18 HELZ2 DNAAF11 UCK1 BCCIP DARS1 MNMIP1 PCDHB2 ALG3 MRPS17 UBE2L6 SPINT4 ETV1 TBC1D4 RPS13 LOC101928965 OR2AG2 RNFT2 FCHSD1 POU2F3
UFSP2 CFAP96 EIF4EBP3 STX18 SPMIP11 SEZ6L IER3IP1 H1-4 PLXDC1 BARD1 ARFIP1 GSKIP ATG2B KIAA2013 SCAF1 FZD9 CHD7 GOLGB1 AARS2 FGF9 LZTFL1 ATCAY TRIM15 SPC24 PRAMEF4
G6PC3 IQCE USP20 PRAF2 CD1B SRGAP2 HS3ST1 HPX KATNAL1 GOLPH3 CCDC40 FAM219B SART3 PKN1 CAPN13 ISM2 HAAO CHGA TBX2 APOE CFAP58 GABRB2 OR10Q1 FRMPD2 PRSS3
ABCB9 CYP2R1 SLC49A3 SEMA4D GPR34 ARL13A C4BPA ANKRD63 NXN ATP5F1E RGPD5 PSD4 DTWD1 RNASEH2C ESPNL PMS2 AIMP2 HECW1 COQ7 CBX8 CFAP251 ZNF133 RFPL3 PCBP1 GABRD
CARNMT1 PCBP4 IGF2BP3 SLC16A13 SPTBN1 PCDHB16 HEPH POLR1E KLF6 HMGN1 KDM5C AKR1C2 MRPS16 QARS1 TBC1D10A PSME4 CPNE2 VPS13C SAE1 SMIM10 RAI2 NCOA3 CETP KLHDC10 KCTD1
GREB1 TMA16 CCT4 PIGW STXBP3 BNIP5 TTLL6 H2AC19 IL12A GADD45A ACSL4 CYP1B1 PAQR4 CT45A5 CDK10 MEIG1 DCLRE1C SLC35D4 ZNF304 ZFYVE9 CXCL8 SIRPG PRAG1 NCAPG GTF2H1
GGCT TCF24 APOBEC3G KEL STRN TMEM233 MIPEP DNAJC19 TSNAXIP1 RANBP10 STX8 CFAP52 PIP5K1C KCNH2 CA4 NUB1 FCRL6 SWI5 ILDR1 KCNN1 CCDC43 TMEM214 NUS1 UBE2Q1 HAVCR2
ITK TEX12 ZNF181 CYP26C1 LCA5L CYP17A1 HIF1AN ZNF354B TCF3 DNAJC11 SERPINI1 PDCD10 SH3RF1 MMP24 NUDC GPATCH3 TRAF5 SSU72 YIPF6 PPP2R5E MST1R TCP11L2 METTL2A METTL2B CLINT1
PDCD4 VPS26B ZNF319 LENG1 PRR23C ANKRD45 XKR5 CH25H PICALM ADAMTSL3 OR6C2 CAAP1 PCDHGB5 ZNF865 PDZD7 RPS15 TSPAN3 GLRX3 TCEA1 USP25 CREB3L4 TACR3 FAM236A RGS7 PLEKHG2
S100A13 TCHP RASIP1 COIL APOBEC3D SIGLECL1 GPS2 SPINK2 TMEM184C TIMM13 GKN1 RASA4 PUS1 RASA4B PTGS2 HELZ SHH QKI ACAD11 ADAT3 SCAMP4 SDR42E1 SH2B1 KIF3A SLC12A2
GPR37 RAB29 SURF6 PARM1 MAPK3 EXOC1 RAB6A NR0B2 RMND1 EFCAB8 TRIP12 ACTRT3 EML3 CDCA8 FCGRT AIRIM UAP1L1 AGPAT2 BARX1 ETHE1 KDELR2 POTEC RSBN1L FGF17 ZNF221
FEM1C IRF2 LNP1 TOMM70 LILRA2 COA1 NOP14 GRK4 METTL24 CLEC20A PLRG1 CWF19L1 LOXL2 RAB18 RTP4 ATP5PF TMEM165 MACIR ICMT PRR23B H1-0 ANTXR1 GLB1L3 DPM2 ASB13
EOGT NEMP1 ARID4A ARMH4 NUP155 KRTAP5-3 ALG9 BRINP1 ATG16L2 ALOX12 ABCG2 HACD4 PPP3CB SMC1A IL2RB MRPL34 SAP25 ZNF496 GNG5 PHLDA1 TACSTD2 FXYD6-FXYD2 GCM2 UBAP2 DAAM1
SOX30 BLCAP CCDC68 VANGL2 RRP36 UBXN8 LIMS2 MED21 KLHL9 ARSL SVIL TNFRSF10B AK8 OPLAH HSD3B2 CTNNBIP1 ZNF200 CARMIL1 PLEKHD1 IL31 VWA1 PCDH12 PLK3 DUSP2 ITM2C
DNASE2B ALKBH5 SLCO1A2 DOCK5 AGFG2 WSCD2 TENT5C MSRB2 FILIP1 CIMIP3 E2F8 WDR5B TP53INP1 VMO1 SYNGAP1 EFNA5 CCDC30 CRKL PSMA8 MPDU1 RICTOR OPA3 TAMM41 NPEPPS GJA10
CCNB1IP1 HUWE1 CPSF4 EXOC3L1 HIVEP1 TMX3 CCDC102B CNIH3 FANCM KRT18 TMEM131 CHST11 NXPH2 MANSC4 PLSCR1 OR2AJ1 SUZ12 GCLM ANKRD30BL GABBR1 RNPEP JMY DMGDH MAGIX B3GNT3
FJX1 FOXL3 STAU1 AVPR1B TPPP2 DUSP13B NME3 TMX1 POFUT2 DPCD OR5H1 MEAK7 RNASE4 TMEM126B NXPH3 PTCHD3 SPRYD3 TFCP2L1 TBXT NXNL1 PYDC1 EVC2 COMMD2 LARP4B CASC3
PIK3CB SIGLEC10 TOR1AIP2 SLC17A7 DGCR6L CASS4 NUBP2 IL9 SMIM10L2B RBAK-RBAKDN GDPD4 ADAMTS6 FBXL6 RRP12 PGAM4 DGKH SNX3 CERS1 PDE8A UVSSA TSPAN2 LCE3C SLC7A8 TMEM74B MAPDA
CSF1 KLHL27 RRS1 KRT3 PGBD1 ZNF296 CDK15 THEMIS TRIM71 FAM236C TSPAN8 ADIRF NCAPD3 TERF1 KIF12 FOXJ1 RPS19BP1 TIGD7 CHMP4C SKOR2 PDS5A TBX15 ROBO2 GJA5 MKKS
ALDH9A1 TEX264 FAM246C SRSF5 STARD5 PSMB2 PHF2 TSLIG1 RBBP4 SPAG4 NEDD4 DUOX2 TOPAZ1 ZNF341 KIR3DL1 DARS2 PDSS1 MMRN2 DIAPH1 PYCARD KIAA1549 PPP1R37 TAS1R1 MYL9 CDH13
C3AR1 CDT1 BCL2L2-PABPN1 TRAPPC11 RWDD4 FUT5 MRPS10 PIRT HNRNPA2B1 LY6H STK24 RARA DOCK6 CLTRN PROSER3 HSPB6 CERS6 KDM5B SAMD3 TMEM200A C8G FBXW5 CYP4F8 EGFLAM DPY19L2
SIGLEC1 NAPRT LRRC37B APOH PPIB ZNF821 TTYH2 ZNF22 GCGR OCSTAMP KLK13 KRTAP3-2 DMRTB1 GABRB3 EXOC1L GSDMC TMEM106C MATN2 NIPAL1 SMARCD2 ST8SIA6 TRPC5OS ENPP5 SLCO2B1 PROK2

Link: https://ncbi.nlm.nih.gov/gene/1998
